Organism: Mus musculus
Source: miEAA, GO Annotations indirect mature

microRNAs (20):
mmu-miR-136-5p, mmu-miR-143-3p, mmu-miR-15a-5p, mmu-miR-17-5p, mmu-miR-181a-5p, mmu-miR-223-3p, mmu-miR-29a-3p, mmu-miR-29b-3p, mmu-miR-3065-5p, mmu-miR-3074-1-3p, mmu-miR-324-3p, mmu-miR-361-5p, mmu-miR-370-3p, mmu-miR-495-3p, mmu-miR-511-5p, mmu-miR-532-5p, mmu-miR-541-5p, mmu-miR-759, mmu-miR-7b-5p, mmu-miR-9-5p

microRNA set: protein-cysteine methyltransferase activity (GO:0106363)
